Organism: Xenopus laevis
Source: Gene Ontology annotations
Aspect: biological process
Evidence codes: ISS sequence or structural similarity

Genes annotated directly (1):
- ggact.L (gamma-glutamylamine cyclotransferase L homeolog): acts upstream of or within, ISS

Further genes annotated to more specific terms (17):
aldh1l1.L aldh1l2.L aldh1l2.S bhmt.L chac1.L chac2.S dio1.L dio3.L ggt1.L ggt1.S ggt5.L ggt5.S ggt7.L ggt7.S pcyox1.L pcyox1l.L XB5764007.L

GO term: modified amino acid catabolic process
The chemical reactions and pathways resulting in the breakdown of compounds derived from amino acids, organic acids containing one or more amino substituents.
Identifier: GO:0042219
Synonyms: amino acid derivative catabolic process; cellular amino acid derivative breakdown; cellular amino acid derivative catabolic process; cellular amino acid derivative catabolism; cellular amino acid derivative degradation; cellular modified amino acid breakdown
Parent terms: is a modified amino acid metabolic process; is a catabolic process
Child terms with annotated genes: amino-acid betaine catabolic process (1); glutathione catabolic process (9); folic acid-containing compound catabolic process (3); prenylcysteine catabolic process (2); thyroid hormone catabolic process (2)
